Organism: Homo sapiens
Source: ChEA3 tissue library, brain
Content: genes co-expressed with the factor in samples of this tissue

Co-expressed genes (300):
IGLL3P, RPL8, PIP5K1P1, AC016831.3, TRIM28, TP53, PTBP1, KRTAP5-10, IGHV3-33, RNH1, JPT2, RPS27, PGD, MESTP2, EIF4A1, BANF1, RP11-666O2.5, FSCN1, EEF1D, TEAD2, MRPL4, ATP5MC2, RPL4, SF3B4, RPLP0,
PHGDH, SMARCD1, RACK1, REPIN1, RBM4, DHCR7, HCFC1, PIGT, SLC25A1, SSR4, MARCKSL1, SF3A2, NCSTN, RPL3, FADS2, MUCL3, HSF1, RPL18A, GRN, TUBB, IGKV1D-13, PTOV1, CH17-232I21.1, PFN1, SEPTIN9,
CKB, MACROH2A1, COX8A, POLR2H, TELO2, TRPV5, MAPKAPK3, UHRF1, AUP1, CMTM3, NT5DC2, SCRIB, DDR1, MYBL2, PAQR4, NOTCH3, RPL29, ASS1P11, COPE, SHMT1, DGCR6L, HDGF, NDUFS8, LSS, C11orf24,
COASY, EEF1G, OR13C1P, CENPV, VCP, IGF2BP2, MCL1, SYNGR2, GRHPR, NONO, HNRNPA1P7, ISCA2, SH3GL1, CPSF7, MTA1, PHPT1, NUP85, PAK4, MYCN, RP11-216N21.1, HNRNPUL1, DNMT1, EIF3G, ERH, VSIG8,
NCAPD3, ZNF282, TUBA1B, EIF1AD, IGFBP2, SSR2, SRM, RP11-753B7.2, FRG2EP, LRFN4, HACL2, HNRNPAB, H1-9P, CDK2, RPSA, TBC1D16, BRAT1, NCAPGP2, SLC35A4, SLC2A1, TEAD3, CCT3, RPL19, EEF2, RP11-315O8.1,
HYAL2, TRAV29DV5, ZNF580, FDPS, MIF, YBX1, SCAMP2, ELOF1, S1PR5, SGTA, ALPL, NR2F6, RP11-599B13.6, DHCR24, RPS2, CBX2, DYNC2I2, RP11-108O10.8, TOR4A, PDIA4, RPL30, OR51I1, SNRPA, H2BC20P, RPS11,
PRKD2, H2AX, HNRNPA1P52, SLC39A1, EFNA2, ZNF319, PHC2, RBM14, EDC3, PLIN3, C8orf58, RPL22L1, ACTG1, ZC3H12A, CYBC1, SMO, CCNYL3, AC138744.2, NECTIN2, SLC25A39, NES, NOL6, UBE2L6, ZDHHC4, SLC25A6,
PAFAH1B3, TCF3, CERS2, MAZ, SF3A1, UBAP2L, MAGED2, MOGS, MAF1, WDR83OS, CFAP20, SRSF2, XPO5, NOTCH1, TTLL12, RP11-10F11.2, PGAM1P12, USH1C, H1-10, MCM7, FUS, BOC, PMF1, LLGL1, PKN1,
UBE2I, HADHA, SAMD1, NADK, SLC25A15, TSPAN4, ZNF768, FOXP4, MMP15, ZFTA, SHMT1P1, ILF3, CAPS, LAIR2, SND1, CDC42EP1, DDIT4, HMGA1, KIAA2013, EFNB1, POP7, NCAPD2, RAB8A, DRAXIN, BUD31,
IGKV1D-39, OR2J3, MAFIP, VARS1, CD276, MVD, FARS2, EIF3B, LRP5, CEACAMP8, CCT7, ELP6, NCLN, POR, MCRS1, DPYSL4, PRR7, MIDN, DDOST, ADISSP, IFI30, SSRP1, CIAO2B, ZWINT, SOX3,
MAGED4, AGRN, ARVCF, XRCC3, ZNF444, RRP9, ADSL, LMNB2, BANF1P2, FDFT1, PLCG1, CDC25A, SMPD4, SEMA4B, AF131215.1, CHCHD4P3, FASN, TKT, RANBP10, LLGL2, RCC2, BAG6, ACLY, RNPS1, LAG3,
HNRNPC, FIS1, SIVA1, RPS3P2, RPL31P33, TPI1, STRN4, SLC52A2, ILDR2, TEDC2, POLG, POGLUT2, FEN1, ZBTB7B, RPL10, NAGLU, RFLNB, TNFRSF10B, R3HDM4, DAG1, ELP5, METRN, MYLKP1, SHF, RPS2P5

Transcription factor: ZNF672 (zinc finger protein 672)
